Organism: Homo sapiens
Source: Harmonizome dataset HMDB Metabolites of Enzymes
Set type: metabolite
Association: protein-metabolite associations by manual literature curation
Measurement: association by literature curation

Genes (34):
- LIPG (lipase G, endothelial type)
- SLC27A1 (solute carrier family 27 member 1)
- MOGAT2 (monoacylglycerol O-acyltransferase 2)
- PNLIP (pancreatic lipase)
- APOA5 (apolipoprotein A5)
- PNLIPRP1 (pancreatic lipase related protein 1)
- PNLIPRP2 (pancreatic lipase related protein 2 (gene/pseudogene))
- CPT1A (carnitine palmitoyltransferase 1A)
- MTTP (microsomal triglyceride transfer protein)
- APOB (apolipoprotein B)
- PNPLA4 (patatin like domain 4, phospholipase and triacylglycerol lipase)
- APOA1 (apolipoprotein A1)
- APOA4 (apolipoprotein A4)
- DGAT1 (diacylglycerol O-acyltransferase 1)
- DGAT2 (diacylglycerol O-acyltransferase 2)
- MOGAT3 (monoacylglycerol O-acyltransferase 3)
- CD36 (CD36 molecule (CD36 blood group))
- APOC3 (apolipoprotein C3)
- CPT2 (carnitine palmitoyltransferase 2)
- MGLL (monoglyceride lipase)
- P4HB (prolyl 4-hydroxylase subunit beta)
- LIPC (lipase C, hepatic type)
- PNPLA3 (patatin like domain 3, 1-acylglycerol-3-phosphate O-acyltransferase)
- LIPE (lipase E, hormone sensitive type)
- CES1 (carboxylesterase 1)
- LIPA (lipase A, lysosomal acid type)
- APOE (apolipoprotein E)
- CPT1B (carnitine palmitoyltransferase 1B)
- LPL (lipoprotein lipase)
- PLB1 (phospholipase B1)
- CETP (cholesteryl ester transfer protein)
- MOGAT1 (monoacylglycerol O-acyltransferase 1)
- CEL (carboxyl ester lipase)
- LIPF (lipase F, gastric type)

Set: TG(20:0/20:3n6/18:4(6Z,9Z,12Z,15Z))
Link: http://www.hmdb.ca/metabolites/HMDB45965
